Organism: Homo sapiens
Source: DSigDB
Evidence: PubChem bioassay activity

Targets (3):
- AR (androgen receptor): Ratio Potency (uM) 8.48517 uM; Potency 8.4852 uM
- NR3C1 (nuclear receptor subfamily 3 group C member 1): Potency 10.6822 uM
- ESR1 (estrogen receptor 1): Potency 11.8832 uM; ER Potency (uM) 11.8832 uM

Compound: brotizolam
